Organism: Xenopus laevis
Source: Alliance of Genome Resources disease annotations
Evidence codes: IEA electronic annotation

Associated genes (2):
- gldc.L: implicated via orthology, IEA based on GLDC (Hsa)
- gldc.S: implicated via orthology, IEA based on GLDC (Hsa)

Disease: glycine encephalopathy 1
A glycine encephalopathy that has material basis in homozygous or compound heterozygous mutation in the GLDC gene, a member of the mitochondrial glycine cleavage system that encodes the P protein, on chromosome 9p24.
Identifier: DOID:0070616
Synonyms: GCE1
Parent terms: is a glycine encephalopathy
